Organism: Homo sapiens
Source: KEA3, STRING library
Content: functional partners from STRING

Associated proteins (1327):
A1BG-AS1, ABCA1, ABCG1, ABI1, ABI2, ABI3, ACAP3, ACKR2, ACP5, ACTB, ACTG1, ADCY2, ADCY4, ADCY7, ADH1A, ADH1B, ADH4, ADSL, AFAP1, AFF1, AGL, AGRN, AGT, AHR, AIF1,
AIP, AK2, AKAP13, AKT1, ALB, ALCAM, ALG1, ALG11, ALG1L1P, ALG1L2, ALG2, AMH, ANGPT1, ANGPTL7, ANKHD1, ANKRD17, ANKRD49, ANXA5, AP2A1, AP2A2, APC, APC2, APEH, APOA1, APOB,
APOE, AR, ARF1, ARF3, ARF4, ARF5, ARF6, ARHGAP5, ARHGDIG, ARHGEF1, ARHGEF18, ARHGEF28, ARHGEF5, ARL1, ARL10, ARL11, ARL13B, ARL14, ARL15, ARL16, ARL17A, ARL17B, ARL3, ARL4A, ARL4C,
ARL4D, ARL5A, ARL5B, ARL5C, ARL6, ARL8A, ARL8B, ARL9, ARMH4, ARPC1A, ARPC1B, ARPC2, ARVCF, ASXL1, ASXL2, ATAD2B, ATM, ATP11A, ATP1A1, ATP5F1E, ATP5IF1, ATP7A, ATXN2, ATXN2L, AXIN1,
AXIN2, AZI2, BBX, BCAR1, BCL11A, BCL11B, BCL2L1, BCL2L10, BCL2L11, BCL6, BCR, BCS1L, BDNF, BGLAP, BGN, BIRC6, BLNK, BMI1, BMP10, BMP15, BMP2, BMP3, BMP4, BMP5, BMP6,
BMP7, BMP8A, BMP8B, BPTF, BRCA1, BRD4, BSN, BTC, BTK, BUB1B-PAK6, C1QA, C1QBP, CA2, CABIN1, CACNA1A, CADM1, CAMK2A, CAPNS1, CAPZA1, CAPZA2, CAPZB, CARD11, CASK, CASKIN2, CASP3,
CASQ1, CASQ2, CAT, CAV1, CBFA2T3, CBL, CBLB, CBLC, CCL25, CCNA2, CCND1, CCND2, CCND3, CCNE1, CCNE2, CCNG1, CCR2, CCR7, CCR9, CD19, CD2, CD24, CD244, CD247, CD27,
CD302, CD33, CD34, CD36, CD38, CD3E, CD4, CD40, CD44, CD48, CD5, CDC34, CDC37, CDC42, CDH2, CDH4, CDH5, CDK2AP1, CDK4, CDKN1A, CDKN1B, CDKN1C, CDKN2A, CDKN2C, CDKN2D,
CDKN3, CDON, CEBPA, CEBPD, CEBPE, CELF1, CELF2, CELF5, CERS1, CFL1, CFL2, CFTR, CHEK1, CHKA, CHKB, CHPF, CIB2, CIB3, CISH, CITED2, CLIC1, CLIC2, CLIC3, CLIC4, CLIC5,
CLIC6, CLIP4, CLPP, CLPS, CNOT4, COL1A1, COLGALT1, COLGALT2, CPLANE2, CREBBP, CRK, CRKL, CRTAP, CSAD, CSF1, CSF1R, CSF2, CSF2RA, CSF2RB, CSF3, CSF3R, CSGALNACT1, CSK, CSN3, CSNK2B,
CTNNB1, CTNND1, CTNND2, CTRL, CTSB, CTSD, CTSK, CTSS, CTSW, CTTN, CUL1, CUL4A, CUL4B, CXCL12, CXCL9, CXCR4, CYBB, CYC1, CYCS, CYGB, CYLC1, CYP7A1, CYTH4, CYTIP, DAAM1,
DAAM2, DAB1, DCN, DCXR, DDRGK1, DDX41, DELE1, DERA, DERL1, DERL2, DERL3, DGKK, DIAPH1, DIAPH2, DIAPH3, DICER1, DIRAS1, DIRAS2, DIRAS3, DKK1, DLG1, DLG2, DLG4, DLG5, DLGAP1,
DLL1, DLL4, DMC1, DMRT2, DNAJC27, DNAJC6, DNMT3A, DNTT, DOK1, DOK2, DOK3, DOK4, DOK5, DOK6, DOK7, DOT1L, DPT, DRG1, DSTN, DTX1, DUSP2, DUSP4, DVL1, DVL2, DVL3,
E2F2, E2F3, E2F4, E2F5, EBF1, EFNA1, EFNA2, EFNA3, EFNA4, EFNA5, EFNB1, EFNB2, EFNB3, EGF, EGFLAM, EGFR, EGR1, ELF4, ELP6, ENAH, ENG, ENO1, ENO2, ENO3, ENO4,
EP300, EPHA10, EPO, EPOR, ERAS, ERBB2, EREG, ERLEC1, ERMAP, ESAM, ETNK1, ETNK2, ETV6, EVPL, EXO1, EYS, EZH2, FAAH, FAM174C, FANCA, FANCC, FANCD2, FBXO42, FBXW7, FCGR2A,
FCGR2B, FER, FES, FGF1, FHDC1, FKBP10, FKBP11, FKBP14, FKBP15, FKBP1A, FKBP1B, FKBP1C, FKBP2, FKBP3, FKBP4, FKBP5, FKBP6, FKBP7, FKBP8, FKBP9, FLT3, FLT3LG, FMN1, FMN2, FMNL1,
FN1, FOS, FOXM1, FOXN1, FOXO1, FOXO3, FOXO4, FOXP3, FRAT1, FRAT2, FRK, FRMPD2, FRS2, FRS3, FST, FXYD5, FYB1, FYN, FZD1, FZD8, GAB1, GAB4, GADL1, GAK, GALT,
GAPDH, GART, GAS7, GATA1, GATA2, GATA3, GCM2, GDF1, GDF10, GDF11, GDF15, GDF2, GDF3, GDF5, GDF6, GDF7, GDF9, GEM, GFI1, GFI1B, GGT1, GLIS3, GMPS, GNG5, GNRH1,
GOPC, GP1BA, GP5, GPAT2, GPN2, GPS2, GRAP, GRAP2, GRAPL, GRB2, GRID2IP, GRIN2A, GRIP1, GRIP2, GRK2, GSK3A, GSK3B, GSN, GYS1, GYS2, GZMB, H2AX, H2BC21, H3-7, H4C1,
H4C11, H4C12, H4C13, H4C14, H4C15, H4C16, H4C2, H4C3, H4C4, H4C5, H4C6, H4C8, H4C9, HACE1, HBEGF, HCK, HCLS1, HDC, HELZ2, HES5, HEY1, HGS, HHAT, HMCN1, HMCN2,
HOPX, HOXA10, HOXA5, HOXA7, HOXA9, HOXB4, HOXC12, HPCAL4, HPRT1, HPS4, HRAS, HSP90AA1, HSP90AB1, HSP90B1, HSPA4, HSPB3, HSPBP1, HSPE1, HSPG2, HUNK, HYAL1, HYI, IARS1, ID2, IDH1,
IDH2, IFNA17, IFNAR1, IGDCC3, IGF1, IGF2, IGHV3-11, IGHV3-15, IGHV3-43D, IGHV4-38-2, IGLL5, IKZF1, IKZF3, IL11, IL16, IL2, IL24, IL2RB, IL2RG, IL3, IL6, IL7, IL7R, ILKAP, INF2,
INHA, INHBA, INHBB, INHBC, INHBE, INPP5B, INPP5D, INPP5E, INPP5J, INPP5K, INPPL1, INS, INS-IGF2, IPCEF1, IRF6, IRF8, IRS1, IRS2, IRS4, ITGA2, ITGA2B, ITGA4, ITGA6, ITGA7, ITGAL,
ITGAM, ITGAV, ITGAX, ITGB1, ITGB2, ITGB3, ITGB6, ITGB7, ITPKB, ITPKC, ITSN1, ITSN2, JAG1, JAG2, JUN, JUP, KAT6A, KDM6A, KDM6B, KIAA1614, KIF11, KIF16B, KIF21B, KIF27, KIF2A,
KIF2C, KIF7, KIT, KITLG, KLF1, KLF4, KLHDC2, KMT2A, KNOP1, KRAS, LATS1, LATS2, LCAT, LCP2, LDB1, LDB2, LDLR, LEF1, LEFTY1, LEFTY2, LEPR, LINGO3, LINS1, LMO2, LNX1,
LNX2, LOC102724560, LONRF2, LOX, LOXL1, LRG1, LRGUK, LRIT1, LRIT3, LRRC8D, LRRK1, LRRK2, LRTM2, LY9, LYL1, LYN, MAEA, MAGI3, MAML1, MAP1B, MAP2K1, MAP2K2, MAP2K4, MAP2K5, MAP2K7,
MAP3K15, MAP3K5, MAP3K6, MAPK1, MAPK10, MAPK11, MAPK12, MAPK13, MAPK14, MAPK15, MAPK3, MAPK4, MAPK6, MAPK7, MAPK8, MAPK9, MCL1, MCM2, MDM2, MECOM, MED15, MEF2C, MEGF10, MEGF11, MEIS1,
MELK, MET, MGAM, MIB1, MIB2, MICU1, MLEC, MLLT1, MLLT10, MLLT3, MME, MOCS2, MPDZ, MPL, MPO, MPP3, MRAS, MRE11, MRPL16, MRPL54, MSI2, MSRB2, MSTN, MT-CO1, MT-ND1,
MT-ND5, MTOR, MX1, MYB, MYC, MYCN, MYD88, MYH11, MYO1B, MYO1D, MYO1E, MYO1F, MYO1G, MYSM1, NAAA, NAPSA, NAT10, NCAM1, NCF2, NCK1, NCK2, NCKAP1L, NCSTN, NDN, NES,
NF1, NFE2, NFKB1, NFYA, NGF, NHERF1, NHERF2, NHERF4, NIM1K, NME1-NME2, NME2, NME8, NODAL, NOMO1, NOMO2, NOMO3, NOTCH1, NOTCH2, NOX1, NPC1, NPC1L1, NPL, NR0B2, NR1H3, NR1H4,
NRARP, NRAS, NRG1, NRG2, NRG3, NRG4, NRROS, NSF, NSMCE3, NTF3, NTF4, NTRK1, NTRK2, NTRK3, NUMB, NUMBL, NUP98, OCRL, OPRL1, OS9, P3H1, P3H3, PACRG, PAF1, PAG1,
PAK1, PAK2, PAK3, PAK4, PAK5, PALS1, PAPLN, PARD3, PARD3B, PARD6A, PARD6B, PARD6G, PASK, PATJ, PAX5, PBX1, PBX3, PCID2, PCSK7, PDP1, PDP2, PDPK1, PDZD11, PDZD2, PDZD7,
PDZK1, PEAR1, PECAM1, PF4, PFAS, PHEX, PHLPP2, PI4K2B, PI4KB, PIDD1, PIGA, PIGG, PIK3CA, PIK3CD, PIK3CG, PIM1, PIM2, PIM3, PKD1, PKLR, PKM, PKP4, PLA2G4A, PLCB1, PLCB2,
PLCB3, PLCB4, PLCD1, PLCD3, PLCD4, PLCE1, PLCG1, PLCG2, PLCH1, PLCH2, PLCL1, PLCL2, PLCZ1, PLEKHD1, PLOD1, PLOD2, PLOD3, PMAIP1, POLH, POLR2B, POTEF, PP2D1, PPEF1, PPEF2, PPIB,
PPM1A, PPM1B, PPM1D, PPM1E, PPM1F, PPM1G, PPM1K, PPM1L, PPM1N, PPP1CA, PPP1CB, PPP1CC, PPP1R13B, PPP1R16B, PPP1R1A, PPP1R8, PPP2CA, PPP2CB, PPP2R5A, PPP2R5B, PPP2R5C, PPP2R5D, PPP2R5E, PPP3CA, PPP3CB,
PPP3CC, PPP4C, PPP5C, PPP5D1P, PPP6C, PPT1, PPTC7, PRDM16, PREB, PRELP, PRF1, PRKAA1, PRKAA2, PRKDC, PRKG1, PROCR, PROM1, PRSS3, PSD, PSMA7, PSMD5, PTEN, PTH, PTK2, PTK2B,
PTN, PTPN1, PTPN11, PTPN12, PTPN13, PTPN14, PTPN18, PTPN2, PTPN20, PTPN21, PTPN22, PTPN23, PTPN3, PTPN4, PTPN5, PTPN6, PTPN7, PTPN9, PTPRA, PTPRB, PTPRC, PTPRD, PTPRE, PTPRF, PTPRG,
PTPRH, PTPRJ, PTPRK, PTPRM, PTPRN, PTPRN2, PTPRO, PTPRQ, PTPRR, PTPRS, PTPRT, PTPRU, PTPRZ1, PTS, PVALB, PXN, RAB11A, RAB11B, RAB12, RAB14, RAB25, RAB2A, RAB2B, RAB39A, RAB39B,
RAB42, RAB4A, RAB4B, RAB7A, RABGEF1, RABL2A, RABL2B, RAC1, RAC2, RAC3, RACGAP1, RAD51, RAD51B, RAD51C, RAD51D, RAG1, RAG2, RALA, RALB, RAP1A, RAP1B, RAP2A, RAP2B, RAP2C, RAPGEF1,
RASD1, RASD2, RASGRF1, RASGRF2, RASGRP2, RASGRP3, RASL10A, RASL10B, RASL11A, RASL11B, RASL12, RASSF8, RBPJ, REEP5, REM1, REM2, RERG, RERGL, RESP18, RET, REV1, RGS1, RGS10, RGS11, RGS12,
RGS13, RGS14, RGS16, RGS17, RGS18, RGS19, RGS2, RGS20, RGS21, RGS3, RGS4, RGS5, RGS6, RGS7, RGS8, RGS9, RHBDL3, RHEB, RHEBL1, RHOA, RHOB, RHOBTB1, RHOBTB2, RHOBTB3, RHOC,
RHOD, RHOF, RHOG, RHOH, RHOJ, RHOQ, RHOT1, RHOT2, RHOU, RHOV, RICTOR, RIT1, RIT2, RLIM, RND1, RND2, RND3, ROBO4, RPL10, RPL10A, RPL10L, RPL14, RPL22, RPL32, RPL36,
RPL8, RPS11, RPS14, RPS15, RPS16, RPS18, RPS19, RPS2, RPS27A, RPS3, RPS3A, RPS6KB1, RPS6KB2, RPS8, RPTOR, RRAD, RRAS, RRAS2, RUNX1, RUNX2, RUSF1, RXRA, SACM1L, SAMD5, SAMSN1,
SASH1, SASH3, SCARB1, SDK1, SDK2, SEC61B, SELE, SELL, SELP, SEMA4F, SERPINF2, SERPINH1, SET, SETD1A, SETD1B, SFN, SGK1, SGK2, SGK3, SH2D1A, SH2D1B, SH3BP1, SHANK1, SHANK2, SHC1,
SHC2, SHC3, SHC4, SIGLEC1, SIL1, SIN3A, SIN3B, SIRPA, SKP1, SKP2, SLAMF1, SLC11A1, SLC11A2, SLC26A3, SLC2A1, SLC2A14, SLC2A2, SLC2A3, SLC2A4, SLC2A5, SLC2A7, SLC45A1, SLC45A2, SLC45A4, SLC50A1,
SLC67A1, SLC6A7, SLF1, SLIT2, SLIT3, SMAD2, SMARCC1, SMIM12, SNN, SOCS1, SOCS2, SOCS3, SOX4, SP7, SPAG5, SPEN, SPI1, SPN, SPNS3, SPP1, SPRN, SPTA1, SRC, SREBF1, SREBF2,
SSBP2, SSH1, SSH2, ST13, STAT1, STAT3, STAT5A, STAT5B, STAT6, STEAP3, STK11, STK32B, STK32C, STK40, STXBP5, STXBP5L, SULT4A1, SUMF2, SYK, SYMPK, SYNJ1, SYNJ2, SYNJ2BP, TAB1, TAF1,
TAF1L, TAF7, TAF7L, TAL1, TAMALIN, TBKBP1, TCF12, TCF3, TCF4, TCF7, TCF7L1, TCIRG1, TEC, TEK, TESC, TET1, TET2, TET3, TFRC, TGFB1, TGFB1I1, TGFB2, TGFB3, TGFBR3, THPO,
THY1, TIFAB, TIMM8A, TLL2, TLR1, TLR10, TLR2, TLR3, TLR4, TLR5, TLR6, TLR7, TLR8, TLR9, TMEM229B, TMEM38B, TNC, TNF, TNFRSF17, TNFSF10, TNFSF11, TNK1, TNS1, TNS3, TP53,
TP53BP1, TP53BP2, TP53RK, TRAF3IP3, TRAF6, TRAF7, TRAP1, TRIB1, TRIB2, TRIB3, TRIM23, TRIQK, TSSK1B, TSSK2, TSSK3, TSSK4, TSSK6, TYR, UAP1, UAP1L1, UBA52, UBASH3A, UBE2A, UBE2B, UBE2C,
UBE2D1, UBE2D2, UBE2D3, UBE2D4, UBE2E1, UBE2E2, UBE2E3, UBE2G1, UBE2I, UBE2J1, UBE2K, UBE2L3, UBE2L6, UBE2N, UBE2O, UBE2R2, UBE2S, UBE2T, UBE2U, UBE2W, UBE2Z, UBR5, UGP2, USH1C, USP32,
UST, VAMP3, VAMP5, VAPA, VAPB, VASP, VAV1, VAV2, VAV3, VCAM1, VEGFA, VEZF1, VPREB1, VPS35, VWF, WAS, WASF1, WASF2, WASF3, WASL, WDFY2, WDFY4, WDR64, WDR7, WDTC1,
WHRN, WNK2, WNT1, WNT10A, WNT3A, WNT5A, XDH, XRCC3, YES1, YWHAB, YWHAE, YWHAG, YWHAH, YWHAQ, YWHAZ, ZAP70, ZBTB1, ZBTB16, ZBTB7A, ZDHHC4, ZFPM1, ZFR2, ZFYVE1, ZFYVE19, ZNF134,
ZNF618, ZNF622

Kinase: MATK (megakaryocyte-associated tyrosine kinase)
